intraciliary retrograde transport
Danio rerio, Gene Ontology annotations

The directed movement of large protein complexes along microtubules from the tip of a cilium (also called flagellum) toward the cell body, mediated by motor proteins.

Identifier: GO:0035721
Synonyms: intraflagellar retrograde transport
Parent terms: is a intraciliary transport
Aspect: biological process
Evidence codes: IBA biological aspect of ancestor; IEA electronic annotation; IMP mutant phenotype; ISS sequence or structural similarity

Genes annotated directly (9):
- cep131 (centrosomal protein 131): involved in, IMP PMID:24550735
- dync2li1 (dynein, cytoplasmic 2, light intermediate chain 1): involved in, IEA; IBA
- dynlt2b (dynein light chain Tctex-type 2B): involved in, ISS
- ift122 (intraflagellar transport 122 homolog (Chlamydomonas)): involved in, ISS; IBA
- ift140 (intraflagellar transport 140 homolog (Chlamydomonas)): involved in, IBA
- ttc21a (tetratricopeptide repeat domain 21A): involved in, IBA
- ttc21b (tetratricopeptide repeat domain 21B): involved in, IBA
- wdr19 (WD repeat domain 19): involved in, IEA
- wdr35 (WD repeat domain 35): involved in, IEA
